Phenotype: decreased sternebra number
Species: Mus musculus
Database: Mouse Genome Informatics, Mammalian Phenotype annotations of single-gene genotypes
Description: reduced average number of the segments of the primordial sternum of the embryo; these segments fuse to form the body of the adult vertebrate sternum
Identifier: MP:0012283
Synonyms: reduced sternebra number
Parent terms: is a abnormal sternebra number

Genes whose perturbation gives this phenotype (7):
- Hoxb7 (homeobox B7): Hoxb7<tm1Mrc>/Hoxb7<tm1Mrc> PMID:9784603
- Cbx2 (chromobox 2): Cbx2<tm1Cim>/Cbx2<tm1Cim> PMID:9043087
- Hoxb8 (homeobox B8): Hoxb8<tm1Omm>/Hoxb8<tm1Omm> PMID:14623233
- Hoxb (homeobox B cluster): Hoxb<tm1Brd>/Hoxb<tm1Brd> PMID:10885747
- Ssbp3 (single-stranded DNA binding protein 3): Ssbp3<Tg(SOD1)1Hssk>/Ssbp3<Tg(SOD1)1Hssk> PMID:15857913
- Dh (dominant hemimelia): Dh/Dh; Dh/Dh<+> PMID:14444358; Dh/Dh<+> PMID:10590396
- Hoxa10 (homeobox A10): Hoxa10<tm1Ipc>/Hoxa10<tm1Ipc> PMID:7667266
